# increased tumor latency

Organism: Mus musculus (genes given as human orthologs)
Source: Harmonizome dataset MPO Gene-Phenotype Associations
Set type: phenotype
Association: gene-phenotype associations from phenotyping studies of knockout mice
Measurement: association by various assays depending on phenotype

later onset of tumor occurrence than expected (Mammalian Phenotype Ontology, MP_0009828)

Genes (7):
IFNG PRF1 MGAT5 TP53 MSH2 CACFD1 TREM1

Link: http://www.informatics.jax.org/searches/Phat.cgi?id=MP:0009828
